spindle assembly (GO:0051225)
Caenorhabditis elegans, WormEnrichr library GO Biological Process GeneRIF

Set type: genes linked to the term through PubMed papers that mention both

Genes (61):
- lis-1 (Lissencephaly-1 homolog)
- klp-18 (Kinesin motor domain-containing protein)
- ska-1 (SKA complex subunit 1)
- tpxl-1 (TPX2 domain-containing protein)
- rsa-1 (Serine/threonine-protein phosphatase 2A regulatory subunit rsa-1)
- zyg-9 (Zygote defective protein 9)
- hcp-6 (Condensin-2 complex subunit hcp-6)
- sas-5 (Spindle assembly abnormal protein 5)
- cyb-3 (G2/mitotic-specific cyclin-B3)
- klp-19 (Kinesin-like protein klp-19)
- oma-1 (CCCH-type zinc finger protein oma-1)
- mdf-1 (uncharacterized protein)
- tlk-1 (Protein kinase domain-containing protein;Serine/threonine-protein kinase tousled-like 1)
- sas-4 (Spindle assembly abnormal protein 4)
- knl-1 (Outer kinetochore KNL1 complex subunit knl-1)
- ima-2 (Importin subunit alpha-2)
- gei-17 (E3 SUMO-protein ligase gei-17)
- klp-15 (Kinesin motor domain-containing protein)
- air-1 (Aurora kinase)
- F47G4.4 (WD_REPEATS_REGION domain-containing protein)
- let-92 (Serine/threonine-protein phosphatase 2A catalytic subunit)
- rsa-2 (Regulator of spindle assembly protein 2)
- fzy-1 (WD repeat-containing protein fzy-1)
- hcp-2 (HoloCentric chromosome binding Protein)
- paa-1 (putative serine/threonine-protein phosphatase PP2A regulatory subunit)
- lin-41 (Protein lin-41)
- spdl-1 (Spindly-like protein spdl-1)
- rac-2 (Ras-related protein rac-2)
- cdk-11.2 (Cyclin-dependent kinase 11.2)
- spd-1 (Protein regulator of cytokinesis 1)
- pptr-2 (Serine/threonine protein phosphatase 2A regulatory subunit)
- tac-1 (Transforming acid coiled-coil-containing protein 1)
- ndc-80 (Kinetochore protein ndc-80)
- mdf-2 (HORMA domain-containing protein;Mitotic spindle assembly checkpoint protein MAD2A)
- cyl-1 (Cyclin L homolog cyl-1)
- klp-16 (Kinesin motor domain-containing protein)
- tbg-1 (Tubulin gamma chain)
- msp-51 (Major sperm protein 19/31/40/45/50/51/53/59/61/65/81/113/142)
- bub-3 (Mitotic checkpoint protein bub-3)
- klp-7 (Kinesin-like protein)
- pch-2 (Putative pachytene checkpoint protein 2)
- oma-2 (CCCH-type zinc finger protein oma-2)
- mei-1 (Meiotic spindle formation protein mei-1)
- bmk-1 (Kinesin-like protein)
- air-2 (Aurora/IPL1-related protein kinase 2)
- cdk-11.1 (Cyclin-dependent kinase 11.1)
- aspm-1 (Calponin-homology (CH) domain-containing protein)
- ced-10 (Ras-related protein ced-10)
- hcp-1 (HoloCentric chromosome binding Protein)
- cki-2 (Cyclin-dependent kinase inhibitor domain-containing protein)
- san-1 (BUB1 N-terminal domain-containing protein)
- cyk-4 (Rac GTPase-activating protein 1)
- hcp-4 (HoloCentric chromosome binding Protein)
- imb-1 (Importin N-terminal domain-containing protein)
- zyg-11 (Early embryogenesis protein zyg-11)
- mei-2 (Meiotic spindle formation protein 2)
- dhc-1 (Dynein heavy chain, cytoplasmic)
- zyg-8 (Serine/threonine-protein kinase zyg-8)
- npp-5 (Nuclear pore complex protein 5)
- ani-1 (Anillin-like protein 1)
- zen-4 (Kinesin-like protein)
